Organism: Homo sapiens
Source: KEA3, STRING.bind library
Content: physical partners from STRING

Interacting proteins (256):
A1BG-AS1, ACTR1A, ADAM22, AHCYL1, AHCYL2, AHI1, AJUBA, AKAP9, ALMS1, ANKLE2, APC, AURKA, AXIN1, AXIN2, B9D1, B9D2, BMAL1, BORA, BTRC, BYSL, C2CD3, CC2D2A, CCP110, CDK1, CDK11A,
CDK11B, CDK5RAP2, CEP131, CEP135, CEP152, CEP162, CEP164, CEP192, CEP250, CEP290, CEP41, CEP43, CEP57, CEP63, CEP70, CEP72, CEP76, CEP78, CEP83, CEP89, CEP97, CETN2, CKAP5, CLASP1, CLOCK,
CNTRL, CPAP, CRY1, CRY2, CSNK1A1, CSNK1A1L, CSNK1D, CTNNB1, CUL2, DCHS1, DCHS2, DCTN2, DCTN3, DVL1, DVL2, DVL3, DYNC1H1, DYNC1I2, DYNLL1, ELOB, ELP3, FAM110B, FAM110C, FAM199X, FARP2,
FAT1, FAT3, FAU, FBF1, FBXW11, FZD1, FZD10, FZD2, FZD4, FZD5, FZD6, FZD7, FZD8, FZD9, GLI1, GLI2, GLI3, GRK2, GRK3, GSK3A, GSK3B, HAUS1, HAUS2, HAUS3, HAUS4,
HAUS5, HAUS6, HAUS7, HAUS8, HMMR, HSP90AA1, IQCB1, KIF24, KLHDC3, LTV1, MAPRE1, MARK4, MCC, MKS1, MTA2, MZT1, MZT2A, MZT2B, NDE1, NEDD1, NEK2, NFYA, NINL, NME7, NOB1,
NPAS2, NPHP1, NPHP4, NUMA1, ODF2, OFD1, PAFAH1B1, PCM1, PCNT, PER1, PER2, PER3, PLK1, PLK4, PNO1, PPP1CA, PPP1CB, PPP1CC, PPP2CA, PPP2CB, PPP2R1A, PPP2R2A, PPP2R2B, PPP2R2C, PPP2R2D,
PPP6R3, PRDX4, PRKACA, PRKACB, PRKACG, PRKAR2B, PRMT5, RAB11A, RAB3IP, RASAL2, RIOK1, RIOK2, RPGRIP1L, RPP14, RPP21, RPP25, RPP30, RPP38, RPP40, RPS10, RPS11, RPS12, RPS13, RPS14, RPS15,
RPS15A, RPS16, RPS17, RPS18, RPS19, RPS2, RPS20, RPS21, RPS23, RPS24, RPS25, RPS26, RPS27, RPS27A, RPS27L, RPS28, RPS29, RPS3, RPS3A, RPS4X, RPS5, RPS6, RPS7, RPS8, RPS9,
RPSA, SACK1B, SACK1D, SACK1H, SCLT1, SDCCAG8, SEC13, SEC16A, SFI1, SNX22, SNX24, SSNA1, STK36, STOX2, TCTN1, TCTN2, TCTN3, TIMELESS, TMEM216, TMEM67, TPX2, TSR1, TTBK2, TUBA1A, TUBA1B,
TUBA1C, TUBA3C, TUBA3D, TUBA3E, TUBA4A, TUBB, TUBB2A, TUBB2B, TUBB4A, TUBB4B, TUBB8, TUBB8B, TUBD1, TUBG1, TUBG2, TUBGCP2, TUBGCP3, TUBGCP4, TUBGCP5, TUBGCP6, UNC45A, USP9X, VPS13B, WDR5, YWHAB,
YWHAE, YWHAG, YWHAH, YWHAQ, YWHAZ, ZSWIM8

Kinase: CSNK1E (casein kinase 1 epsilon)
